# hepatoma cell

Organism: Homo sapiens
Source: Harmonizome dataset TISSUES Curated Tissue Protein Expression Evidence Scores
Set type: tissue
Association: protein-tissue associations by integrating evidence from manual literature curation
Measurement: association by literature curation

Primary carcinoma of the liver cells. It ranges from a well-differentiated tumour difficult to distinguish from normal hepatocytes to a poorly differentiated neoplasm. The cells may be uniform or markedly pleomorphic or may form giant cells. Several classification schemes have been suggested. Hepatocellular carcinoma is very rare in the united states and western europe, but it is one of the most common cancers in eastern asia and sub-saharan africa. The cases are preponderantly male and, racially, whites have the lowest rates. (BRENDA Tissue and Enzyme Source Ontology, BTO_0000608)

Genes (261):
MTDH DHX33 MAD2L1P1 DGAT2 SMIM7 MAPK7 HMGA2 KPNA1 ALKBH5 MAPK14 CCAR1 ABCA5 GPR35 ZFR KLF11 MAP1LC3B QARS INO80D ACSL5 PRMT5 RTCB C9orf78 ZNF574 ZW10 TSR1
DGCR8 TPTE EHD4 FNBP1L NPAS1 SLA2 ABI1 NUGGC DCAF12 CCDC40 RETSAT GGT1 RC3H2 PARD3 TFAM IFT46 G2E3 MAGEC2 ABCB6 SUGT1 ERMP1 ARHGEF28 FOCAD CAV2 CASZ1
DPP8 WBP1L LGTN YWHAG OGT SINHCAF IFI27L2 HLF MRTFA HCFC1 RPL7 PON3 SEC11A PCSK6 HDDC2 SORBS2 ARMC10 FGF2 BFAR ISYNA1 FASTKD4 TMEM176A RPS12 NRF1 YWHAQ
USP48 TPR TFDP3 ATP9A RNF8 CCT7 ZFHX3 URI1 PPP1R18 UTP6 RNF128 FBXO11 KLHL21 SCAP RABEP2 ZNF621 CCT3 SLC38A2 RFC1 HAVCR2 CORO7 CADPS2 ZNHIT6 ANAPC5 RPL28
DGKD EIF3M ACTBL2 HDGF LIMA1 VARS1 ASNSD1 TBC1D8B CYFIP1 DTD1 CEP85 WDR77 PSD3 COP1 HDAC10 RNF43 EPAS1 KPNA2 ZDHHC7 PTBP1 NR1I2 HIF1A ATF5 TESK1 RNF19A
MYO5C KLHDC2 DHRS2 NOC3L MVK SLC22A9 GCKR EIF2B3 TEX10 MIOS MRPL50 SLC66A1 PRPSAP1 HSD17B13 VIM SIRT5 MKS1 MED15 FBXO45 NR5A2 GTF3C3 KARS1 ZNF407 INTS3 ATIC
FERMT1 LGALS1 SLC38A5 GABPB1 HEATR6 ELMOD3 UBR4 ABHD6 CWC22 CLTC BRAF PCIF1 HAX1 ADHFE1 GCC1 TASP1 DDX31 NOL9 MAPK3 MB21D2 LIMK2 VPS54 CAD WDR82 RIOK2
CHP2 ADI1 RBBP6 AZI2 ZC4H2 SRSF11 ZBTB14 H2BC17 ABLIM3 ZNF322 PSMD3 CPSF3 USP47 DNAJA3 CTAG2 PPAT ESRP2 P3H4 YKT6 SESN2 MFSD2A LMF1 PPP2CB SART3 KYNU
CALML5 ZNF513 ACBD4 DNM1L LMBR1 PSMC5 AMDHD1 PSMC4 SYBU CHD7 ACACA MAP3K8 TUFT1 RBM15 ENGASE CACYBP ZNF211 NTRK1 GZF1 NSUN5 RYR3 SMOX NOB1 DTL TMEM139
IGHMBP2 SLC38A4 SERPINB3 HBP1 ZNF396 APOF MET AP5M1 TP73 DCAF11 PYROXD1 CEP290 ESYT1 KRABD4 SUPT16H SLC25A29 TPX2 EIF3A ATP13A1 LONRF1 RHNO1 PHF20 GBA1 CPN2 ETNK2
MAD2L1 LRRC47 CRTC3 SRP14 NIN ACSS3 MTMR10 ZNF397 ECI2 MSL3 PXYLP1
